Organism: Homo sapiens
Source: ENCORI (starBase), predicted sites supported by Argonaute CLIP-seq

Targets (1593):
FKBP1B, KCNMA1, SNTB2, STEAP2, FAM169A, KLF4, DHCR24, TANC2, PTAR1, ARNT2, SVIP, KANSL3, VCL, DDB1, PALS1, PCDHGA6, TGM2, SLC30A7, TP53BP2, GCLM, PSME3, YWHAZ, MAP3K2, ANXA5, RNF24,
MDM4, AMER1, HTRA1, NAGPA, ANKRD52, SLC36A1, DCTN5, PDGFB, COL18A1, CCNL2, GPR107, RTF1, LYSMD3, PRKAA2, SLC6A6, HS2ST1, MYO18A, MZB1, DICER1, SUV39H1, ADGRL1, SLC48A1, TTYH2, PCDHGB2, ITGA6,
ZNF644, FNDC3B, CELSR2, CDKN2A, SWAP70, VAC14, UBXN2B, SEC61A1, MBD3, SDC1, SYT4, MYOF, RXYLT1, STX6, TENT4A, ZNF281, BLTP3A, LPGAT1, MFHAS1, TIMP3, NCEH1, PPP6C, C12orf57, B4GALT2, BCAS3,
ATG5, AASDHPPT, MARCKS, ZCCHC24, CDC23, NCOA6, HIPK1, STK35, UBE2L3, PVR, DCAF7, PCDHGB6, TMEM256-PLSCR3, DNAJB1, M6PR, GNPTAB, RAP1GDS1, USP47, GLRX5, D2HGDH, ADAM10, MAP9, EEF1B2, ZNF282, ZNRF3,
CLDN12, ASB6, CCDC50, OGT, SEMA4B, SYNGR1, PTPRE, CDK19, RAB3B, MEX3C, CREB5, WDTC1, TNRC6A, AMZ2, SMU1, MLEC, SLC19A2, KLHL12, ASPNAT, FAM222B, PUM2, SEC24C, TSKU, GRB2, YY1AP1,
ADD2, PCDHGA5, PRLR, INPP5D, PODXL, SNX12, TGS1, TOLLIP, KMT2A, HSD11B1L, TCF12, MYCN, PET117, TBC1D2, SENP1, CDC25A, LDLR, KDM2A, DNM1L, VPS37B, RETREG1, LRSAM1, IGFBP1, GDAP1, RRM2B,
VOPP1, VPS39, CCNA2, NFRKB, POMGNT1, QARS1, TP53INP1, SPTBN2, CALD1, PRR12, JAG1, TBC1D13, STARD4, PREPL, PCDHGB5, NDC1, CYRIB, SRPK2, HGH1, GLS, RBFOX2, CTNND1, FMNL3, VAT1, TMEFF1,
NUDT8, CTDSP2, CAPRIN2, SLC38A1, RALY, LGR4, USP3, ARHGAP1, EDIL3, PCDHGA4, MLST8, SRPRA, COA7, LRRC40, TMEM129, SLC44A2, COL4A2, ST8SIA3, PRKCB, SP1, KAT14, UNG, NEDD4, PIP4K2A, ATP9A,
ZDHHC16, PJA2, ADGRE5, CDKN1C, ACTN2, DRC4, PCDHGB7, TEP1, NDRG1, RGS4, HNRNPC, NOL4L, PALM2AKAP2, TRAM2, PPP1R15B, GRHL2, MAGEA12, NUMBL, RAD23B, STX1A, RAF1, PLCB1, RBBP7, MRPS7, NSA2,
PPARD, ANKRD17, SEMA3A, NAMPT, SNIP1, UBR1, ALPK3, TEX261, BAZ2A, TIMM10, CCDC43, LARP4B, CBX5, MARCHF8, VCF1, ILF3, PPM1L, RRAS, ACBD3, FOXRED2, SRXN1, AHNAK, AP1G2, FLRT2, FBN1,
EHD2, P4HA2, SEC16A, CHST3, WASHC5, NUP210, TSEN15, NOP56, FAM167A, BCL7B, GRSF1, BHLHE41, DPP3, UBTF, ZCCHC14, ATXN7L3B, PGRMC2, TGFBR1, MYO1C, PXN, UBE2K, IGFBP3, FOSL1, HSPB6, OAZ2,
BPNT2, FGFR1, DDX17, CSRP1, KCTD10, NUP50, PPFIA1, CCN5, EMSY, RIT1, TFRC, E2F5, HNF4A, MIDEAS, PPP4R2, HK1, PYGB, KDM7A, RNF34, JARID2, MPRIP, AC011530.1, DHRS13, MAP2K1, ANKRD10,
PEA15, SNAPC1, IRF4, SEH1L, CCN1, XPO7, ALX4, NONO, THBS1, GTF2F1, BABAM2, HOOK3, TSPYL1, TENT5A, MAP3K14, NAP1L2, TM4SF1, COX7A2, TMEM43, CALCRL, GBF1, ABL1, MED8, TMEM33, HMMR,
GNAS, INSIG1, AXL, AKTIP, TOB2, TGFBI, DTX3L, MOAP1, EMP1, EIF2AK4, ARHGAP25, SOX4, EIF4EBP2, BRPF1, BRPF3, TRAFD1, RTL8C, SHCBP1, NRXN3, ABLIM1, AP3S2, ARID4B, MPEG1, PPIL2, LETM1,
RECK, DSTYK, ASH1L, PIAS1, NHERF1, CREBRF, SLC66A2, TIMM10B, ZC3H7B, TAF8, LIMK1, ZXDB, LONRF2, HSPG2, IMPDH1, LTBR, LPIN1, SYT1, SCML2, CCNG1, FASN, RALGDS, ZSCAN2, PRSS21, GORASP2,
SACM1L, MAN2A2, SLC25A13, TXNIP, EFNB1, CD47, TMUB2, UBAC2, CYBRD1, SH3BP2, RAI14, JRK, NPLOC4, RHPN1, ASAP1, JPH1, ZFHX4, SERPINB2, CHTF8, MRPL10, PPM1F, WIPI2, CLDN1, PAMR1, SHPK,
CBX2, ZSWIM8, RCC2, PALD1, DOCK9, DMWD, GMFB, CDIP1, MTURN, FBXO46, SLC25A23, KREMEN1, SLC30A9, IFNLR1, AC022384.1, SV2B, PLEKHH2, ITPKB, SEMA6A, IQGAP1, FNBP1L, SSR2, AIF1L, GARRE1, FZR1,
CAST, BIRC5, ARHGAP29, SAT1, LYST, GSTM3, AC131160.1, GON4L, NEDD8, GAS1, HMGN4, RPS23, PIP5K1A, STK25, NEMP1, ICMT, MYH9, GPAM, FIGN, CELF6, AXIN2, STAT3, RHEB, PRKACB, DGCR2,
PSMB6, CASKIN2, OGDH, ATL2, ARHGDIB, TSN, CD151, MAP3K3, PI4KB, CCNE2, CPA4, AMOTL2, HSPA13, FOXP4, MEGF10, YY1, DAAM1, PARVA, SGTA, PDCD10, CD68, FCHSD2, SLC37A3, SNCA, MAML1,
CSNK1A1, UQCC6, NUP62, ELMO1, AZI2, RHOT2, GPR12, XPR1, OAS3, USP22, SLC35G2, AC106886.5, NETO2, MYL9, STK38L, MOB1B, ANGEL1, THEM6, MKNK2, ZNF789, PEG10, SEPTIN5, GSE1, CARM1, HOXC8,
EIF2AK1, RAB6B, AL121758.1, C1orf159, TIMM13, SPATA2, FMNL2, PCDHGC4, PHACTR4, PDXK, TSTD2, YTHDF1, ZNF831, TRIM37, NSD2, STMP1, TSPAN14, NCDN, RAB29, UBALD2, MTX3, CDC37, TBC1D2B, HPCAL1, DNAJC13,
EIF4A1, XIRP1, TRIM54, CDC42SE2, PXDN, PRKX, CGGBP1, RBM33, ZNF623, DENND1A, MOV10, GJC1, RASGRP3, OTULIN, NARF, SHMT1, SLC25A22, SAMD4A, MIMS1, RARA, AC027796.3, RTTN, ZNF512B, DEPP1, ERBIN,
CCDC117, THBD, PDE7A, COLGALT1, VAMP3, HECTD1, WASF2, PPP1R3E, VTI1B, ZNF710, IRAK3, TGFBR2, PPP1R12B, PLEKHA5, DGKZ, ADAMTS1, RB1, PPP3R1, AKAP13, RFLNB, ATP11C, AEN, ANKRD12, ZNF16, KICS2,
MPHOSPH6, FAM219A, TM9SF3, DFFA, MBD6, PHKB, TMEM259, SMAD4, HNRNPA1, RPL37A, TRIB2, ZMYM3, RPRD1B, TMEM250, HYCC2, CACFD1, ASB1, MBP, B4GALT1, ADIPOR2, SETD1A, ZIC5, PYGO2, TNRC6B, SEPTIN3,
ROCK2, BASP1, PCDHGB3, PLXNA3, GNG12, RBMS2, GOLT1B, ERMP1, KDM5C, KIAA0319L, LONRF3, RRAGD, NEO1, HNRNPUL2, TMEM184B, UBL3, RNF41, SETD5, CPEB2, C2CD5, PIKFYVE, PIK3R2, TRIM41, LDHA, UBA1,
RAD9A, FLOT2, AP002990.1, JMJD4, DAG1, PML, CNOT6, LPP, SNAP29, EP300, MTMR9, SLC4A7, JADE2, NCK2, KIF5A, TRIO, CSNK1G3, ERGIC1, HDLBP, PLEKHA1, PPARGC1B, SFXN2, TBC1D25, GRAMD2A, PPM1A,
PPP2R5D, PON2, YWHAG, ECEL1, MAP6D1, ARSJ, SOCS4, ZEB1, MPV17L2, KPNA4, EFNA3, SAR1A, ACTR8, NAP1L5, SYT11, CERK, NUP43, RXRA, USP7, ARPC5, ACTN4, LIMA1, PAG1, TTL, FOXK2,
CPSF6, SLC35D2, CACNA1E, MRPL33, GOSR1, PNRC2, TMEM164, MET, SNAI1, FKBP1A, ZMYND11, LYPD3, PAN3, ERC1, TACSTD2, SLX9, RPL32, USF1, LASP1, CITED2, CHD5, SLC16A1, MAGEA2B, SPEN, PLCG1,
GABARAPL2, PPP2R5C, LRPAP1, ANKS1A, RNF169, DCUN1D4, PAPOLA, AL157935.2, RANBP10, PKIA, PAFAH1B2, ATXN7L3, SFMBT2, ZBTB34, USP31, SERINC1, ADCY1, SF3A2, RC3H1, MTAP, BAK1, ZHX3, EPB41, FAM76A, PIK3R6,
SMIM29, ABI2, RCOR3, KANK2, SNX13, MARCKSL1, ASXL2, COPS7B, SDHC, MYCBP2, TCF19, RAB3C, GRIN1, PRXL2A, ARFGEF3, ALDH3B2, CAPNS1, TESK1, GPX8, MTA2, PCDHGA11, CBX3, FSD1L, NDST1, MAPRE2,
CDC14B, RANGAP1, SYNGR2, XBP1, PCSK7, SPOPL, NFE2L1, MRGBP, AP1S2, UBE2O, WDR41, FSTL4, TP53I11, TICAM1, CTNND2, MAFF, ZNF501, MYRF, CEP55, ZNF783, NSD1, FOXK1, CORO1C, NUB1, SLC39A3,
MOCS2, IGFBP5, MTCL1, IGF2BP3, NKAPD1, CDS2, TFAP2A, PDCD4, PCDHGB1, POGZ, STING1, TULP4, CELSR3, TRIM2, PINK1, PHF6, SLC6A9, ECE1, ACVR2B, KBTBD6, MGAT4A, CMTM4, MAPK10, MCAM, SNRPN,
LATS2, CERS6, SUPT16H, TRNP1, MAP2, PPIG, TATDN2, VKORC1L1, TBL1XR1, SUN1, AL591806.2, MFSD2B, LAMC1, SLC35D1, MPI, LRRC58, EXOSC6, CPSF4, EEF1G, ADAMTS4, MACF1, HPSE, PALLD, FANCA, ZBTB10,
KIAA1549L, SPTY2D1, MTMR12, DNAJC14, GPX3, PARD6B, MAST3, TM7SF3, AK4, ATP6V0A1, TRIM35, TRIM32, PNPO, GNL3L, KMT2C, MAGT1, COL2A1, ANAPC11, SEMA6D, SKI, RTL8B, SGPP1, GALNT7, PATZ1, MIER2,
ZNF518B, DERPC, RAB31, SLC29A4, AKAP1, MAP3K7, TAGAP, PROX1, TNRC18, UBL4A, STX17, IRF2BP2, ZFHX3, ZSCAN9, MGAT1, TNFAIP1, PNPLA3, ARHGEF3, TBC1D22A, F11R, SLC2A8, HDAC1, NFYC, NCOA4, ZMYM4,
RAB5IF, CCL22, SAP30BP, BCL2, PER2, PLAGL2, MAP7D3, ZC3H11A, ST6GALNAC6, PLSCR3, RAB21, AC009690.1, TTPAL, PACS1, EFHD2, ARMC6, XYLB, DDX21, MYO5A, SLC39A10, ADAM19, TECPR2, APLP2, ZNF605, PUM1,
ZBTB5, RBM23, SIPA1L1, G3BP1, HIP1R, PCDHGA9, NIPSNAP1, RAPH1, SYNPO, PCDHGA8, DUSP3, HCFC1, CAP1, HOXB8, SMC1A, SVIL, PNPLA8, PAICS, EVI5L, ARID1B, NUP153, DYNC1H1, CD276, HP1BP3, GNAQ,
CASP7, CDKN1B, GSN, N4BP1, ANK3, ATP5IF1, JCAD, DNMBP, CNP, MTHFR, PCDHGA3, CAMK1D, NFKBIA, ABCF3, PCDHGB4, RHOBTB3, SEPTIN11, PCF11, FKBP9, SYVN1, UGCG, SRCAP, MCM6, BRD4, MSANTD3-TMEFF1,
IFT122, B3GAT3, UBE2QL1, FZD5, BCL2L13, CAMTA2, NDOR1, FAM53C, FANCD2, SURF4, CD59, IFI35, CLIP3, ALAD, PCDHGA7, PIK3C2A, MAK16, DDX10, MMS19, RDH11, FOXP2, HOXA13, FAM120AOS, GTF3C4, ADAMTS9,
SHOC2, ZBTB38, TP53INP2, ORMDL3, ISLR, TFDP2, INHBB, PRDM16, SRPRB, ZNF652, ACVRL1, KCNRG, GRM2, EFCAB14, FGFRL1, SH3PXD2B, GM2A, TOMM7, STOM, TNPO1, SUPT6H, PURB, PCDHGC3, BBS1, ZNF142,
ZC3H4, SIAE, PCLO, MESP1, TMEM181, FZD1, LZTS3, EEIG1, ZNRF1, TARBP2, REPIN1, TNFAIP8, VEGFA, PRDM13, MLLT3, FXN, SIRT1, RRAS2, TRIM33, RAPGEF5, GNAL, FYCO1, SATB1, ZYG11B, METTL16,
SSR3, STK39, PTPA, USP54, CCND1, ANP32A, COG3, TGFBR3, WDFY3, COL6A3, AP002748.5, UBE2R2, ELL2, FKBP8, ATP13A3, SATB2, RNF38, ZNF148, CDC42SE1, ATP6V0A2, KCNK6, AGTRAP, RTL6, CTDSPL, ZDHHC8,
EDEM3, TMEM167A, PAK1, CNTNAP1, ATP5F1D, GPSM2, GTPBP4, SLC25A44, CIRBP, ZBED3, ATXN2L, IFNAR1, VTCN1, GOLPH3L, CRY2, SCD5, ARF3, PDE4B, NUMB, RNF152, LMBR1L, YPEL1, MEF2D, REEP3, SFT2D3,
CPD, POU2F1, KLHDC3, PRPF38B, MED13, KIAA1217, MAP4K4, GMNN, IRGQ, E2F3, ARSB, SH3PXD2A, RTL8A, MAGEA2, SEMA4C, ERBB2, BTG2, MCFD2, MAGI1, ARHGAP35, ASH2L, SFXN5, AC132217.2, KHDC4, PAQR3,
JAM3, KLF10, KTN1, PTP4A2, CDV3, DHTKD1, SERPINE1, TIMM17B, SZRD1, NRN1, NOTCH2, IGF2, ANKRD13A, DPAGT1, SRC, CMIP, TMBIM1, ATP1B1, FOXM1, ARID2, MTCL2, COPZ1, ZZZ3, ALDOA, WASF1,
EPHA4, AC000093.1, ZBTB20, C2CD2, NPTX1, PTGES2, PPARG, TOP2B, ZMPSTE24, ELAVL2, TOPORS, GIGYF1, NISCH, TMED10, LIMD2, KCTD13, P3H2, PCDH1, SPPL3, RAC2, CPEB3, ZSWIM1, ROGDI, TAF3, CRTC3,
SLC5A3, SRGAP2, CHD1, NOTCH1, STAG2, IGSF3, NAV1, CTCF, IDH3A, VAMP2, PHF19, AP001931.2, AGT, CLCN3, TM9SF4, NKX3-1, DIXDC1, LCLAT1, PLXNA2, BSN, CPSF7, CXCL12, EGLN2, ZNF395, SNCG,
GOLPH3, ATP2B4, CAV2, GATA3, JMJD1C, MEX3A, TXN2, HNRNPH2, IDH1, CKAP4, SPTAN1, FOXP1, NECTIN1, MIER3, CMTR1, NPNT, MARVELD1, HNRNPA3, ATP6V0B, NTN4, ARRDC3, APH1A, KLRC4-KLRK1, NPTN, GFAP,
ZDHHC3, IL1R1, IBTK, ZNF513, PMEPA1, POLL, VPS41, JUP, MTF1, NAA50, CTPS1, ITCH, LNX2, RASSF5, RAB36, LONRF1, CELF2, GOSR2, LEF1, NCOA1, BMF, TAB2, ANK2, H2AZ2, ACSL4,
ERLIN1, MICALL1, KANSL2, PTPRG, SNRNP70, PREB, SOX9, KPNA6, ZSCAN29, MCL1, CREB3L2, KCNJ8, SCAMP1, CTSA, SV2A, CORO2B, AAGAB, XPC, PCDHGA10, GPALPP1, CHST12, ZNF367, TPD52, NBN, PRKCH,
PCDHGA12, CYB561A3, ZNF304, CREB1, TMEM109, CNST, TGIF2-RAB5IF, ECHDC3, FRK, TMEM170A, RNF216, SLC38A12, ANKRD1, JMJD8, FOXN2, PCDHGC5, SETD4, ZHX2, RFX3, USF3, CAMKK1, ARMC7, PLPP5, PDGFRA, KIF11,
BTBD3, RNF125, SF3B3, PGAP1, ATP1A2, ARHGAP30, UBE2W, TRANK1, LIMCH1, MID1, RPL36, CBLN4, AMPD2, SNURF, PCDHGA2, DBNL, PCBP2, SLC7A1, PGAP4, TMSB10, IKZF5, FSTL1, GATAD2A, RPUSD1, SEC22C,
C5orf24, RPIA, RPS6KA4, UBXN7, CDC7, LCP1, RUSF1, TAX1BP3, PPP6R2, GRB10, ADAM12, CASP2, PGD, SLC71A2, PLOD1, PRG4, POLR2G, UBR4, TTYH3, MKI67, HGS, SLC7A6OS, LITAF, EMC1, PLPP3,
PIF1, ARF6, KCTD17, IL6R, SMARCC1, ARID3A, TIMM8A, HNRNPUL1, PSD3, MYC, ZNF800, CIC, DORIP1, TMEM63A, SLC26A1, ITSN1, ATP1B3, SCD, ANKRD13B, ALG3, VPS4A, NOLC1, ABHD4, MARVELD2, USP15,
AREL1, IGF1R, ZBED6, UBP1, FYRD1, ALDH1A2, TMEM80, ZC3H7A, RAB11FIP2, BTBD2, TBC1D5, TNS3, PTPN4, CAVIN1, HACE1, LPCAT3, OVOL1, FDFT1, SPSB4, ATM, MYADM, AC093512.2, DKK1, DENND5A, LZTFL1,
SLC25A36, SEC13, RRP1B, ARK2N, SLC7A6, SIK2, ABLIM3, PGAM1, TACC1, API5, HCN3, DCBLD2, GLTP, WASL, SH3GL1, DYRK2, BCL9L, FAM171A1, ATP7B, ZNF532, STRN3, PACSIN1, HAS3, SCAP, KLC2,
ETNK1, TPP1, ELMOD1, CDON, BMPR2, NUDCD3, SURF6, AKIRIN2, MBOAT1, NAV3, GLCE, LAMB2, ZFP36, KMT2D, COPB1, BAX, ATMIN, CHERP, CDK6, ESRRA, HILPDA, COMMD9, CRABP2, VWF, TMED8,
GINS3, ZNFX1, GNAI2, RLIG1, UBE2G1, NBR1, AC007192.1, BLZF1, STRAP, ATG2A, ERP29, LNPK, AL162417.1, ADNP, ADAT1, AGO1, KLRK1, AC008763.3, APOB, PRRC2C, HMGCS1, ATXN7, PIGQ, PRPS1, PEAK1,
SEPTIN9, NFAT5, C6orf120, SRRT, GSPT2, ABHD12, STC1, CUX1, TRAPPC5, PGAP3, FOXN3, CERS2, PHLPP2, NRBP2, CNOT4, CREG1, ETS1, DHX40, SMPD1, RTN4, BTRC, PLCXD3, FBXL19, SPTLC2, PCDHGA1,
ARPP19, RRP36, GID8, TMEM25, UBN2, ZNF264, GLUL, ZER1, RHOJ, AFF4, CCND2, HIKESHI, EI24, TRIM13, ZNF428, CLOCK, TRAPPC6B, TGIF2, ARL8B, DDN, C11orf68, SORBS1, LMNB2, KRAS, CDK18,
TM9SF2, TPRN, MKLN1, GALNT2, RAB1B, HIF1AN, MFAP4, NFIX, MTDH, NBL1, RGMB, DDX6, MAP2K3, FAM111B, FANCI, LHX2, AC124312.1, SAMD4B, ZC3H15, CENPB, TMEM14A, BAG3, LRP6, SRRM4, TUFT1,
PPP4R1, ENTPD4, ARGLU1, ZNF275, PGM2L1, DHCR7, JPT2, FSTL3, R3HDM1, SLC29A1, UNC13B, MPP2, SELENON, DCAF5, RALA, NEDD4L, ZFPM1, NF1, SUCO, MAP3K11, TPI1, TCF4, PROSER3, MED19, PCNX4,
HSD17B10, LARP4, TOR1A, CBX6, DOLPP1, VWA1, CKAP2, TTC19, CRK, ATF7, MAP1A, ADAM11, CSDC2, TUSC3, NUP214, CTSB, ANP32B, EIF4G1, RAP2C, SULF2, RELN, NIN, PPP1CC, UBN1, NAV2,
MFSD12, PFKFB3, LLPH, PCYOX1, DR1, INTS8, WTAP, ARL5B, TAOK1, PCNX3, KIAA1191, SLC38A7, FAM89A, GCH1, PTGFRN, ERN1, NCOR2, CAMTA1

microRNA: hsa-miR-449b-5p
